GO term: nuclear-transcribed mRNA catabolic process
Species: Candidozyma auris
Database: Gene Ontology annotations
Description: The chemical reactions and pathways resulting in the breakdown of nuclear-transcribed mRNAs in eukaryotic cells.
Identifier: GO:0000956
Synonyms: nuclear mRNA breakdown; nuclear mRNA catabolism; nuclear mRNA degradation
Parent terms: is a mRNA catabolic process
Child terms with annotated genes: nuclear-transcribed mRNA catabolic process, nonsense-mediated decay (3); nuclear-transcribed mRNA catabolic process, deadenylation-dependent decay (4); nuclear-transcribed mRNA poly(A) tail shortening (3); deadenylation-dependent decapping of nuclear-transcribed mRNA (1); nuclear-transcribed mRNA catabolic process, deadenylation-independent decay (1); nuclear-transcribed mRNA catabolic process, non-stop decay (1); nuclear mRNA surveillance (7)
Aspect: biological process
Evidence codes: IEA electronic annotation

Genes annotated directly (3):
- B9J08_001026: acts upstream of or within, IEA
- B9J08_002661: acts upstream of or within, IEA
- B9J08_004655: acts upstream of or within, IEA

Further genes annotated to more specific terms (16):
- CJI97_000720
- B9J08_002253
- B9J08_001396
- B9J08_000353
- B9J08_002735
- B9J08_000774
- B9J08_004055
- B9J08_004620
- B9J08_002649
- B9J08_003870
- B9J08_001453
- B9J08_004769
- B9J08_003915
- B9J08_000105
- B9J08_003876
- CJI97_000442
